amino acid metabolic process
Dictyostelium discoideum, Gene Ontology annotations

The chemical reactions and pathways involving amino acids, carboxylic acids containing one or more amino groups.

Identifier: GO:0006520
Synonyms: cellular amino acid metabolic process; cellular amino acid metabolism
Parent terms: is a primary metabolic process
Child terms with annotated genes: arginine metabolic process (7); aspartate metabolic process (2); glutamate metabolic process (8); amino acid biosynthetic process (43); amino acid catabolic process (66); aromatic amino acid metabolic process (18); branched-chain amino acid metabolic process (19); carnosine metabolic process (1); amino acid activation (43); proteinogenic amino acid metabolic process (105); non-proteinogenic amino acid metabolic process (20)
Aspect: biological process
Evidence codes: IBA biological aspect of ancestor; IEA electronic annotation

Genes annotated directly (2):
- DDB_G0282467 (1-aminocyclopropane-1-carboxylate synthase): involved in, IBA
- DDB_G0274713 (1-aminocyclopropane-1-carboxylate synthase): involved in, IBA

Genes annotated directly: involved in, IEA (11):
pyr1-3 aatA tat DDB_G0281133 glud2 aspA DDB_G0282867 acy1 sds glud1 aatB

Further genes annotated to more specific terms (156):
mlysS, bkdB, gcvH2, mserS, hibA, DDB_G0285899, mai, DDB_G0286603, cysA, kmo, mgluS, glyS, aspS1, thrS2, DDB_G0283413, leuS, DDB_G0283309, argC, hpd, midA, DDB_G0267600, DDB_G0287741, gcvH4, nadsyn1, dtd,
gatB, DDB_G0271472, hal, pyd3, DDB_G0295781, cysK, gcvT, glnA3, mccA, DDB_G0289195, srr, gabT, DDB_G0292246, ileS, argD, DDB_G0291984, serA, aspS2, acad8, argB, hisS, mproS, mtyrS, lpd, maspS,
acmsd, ivdA, amdhd1, mcysS, argE, DDB_G0287771, argS2, fah, tyrS, mhisS, DDB_G0291301, argJ, thrS1, mtrpS, DDB_G0283293, asns, ddo-1, DDB_G0268036, gcvH5, ddcA, DDB_G0293662, gatC, asnB, DDB_G0288671, serB,
DDB_G0289455, serC, lysS, hpdl-2, DDB_G0277245, aass, pah, gcvH1, metK, DDB_G0279211, mtr, glnA2, DDB_G0267598, cysS, metS, gadA, hmgL, DDB_G0271476, DDB_G0279137, auh, DDB_G0278573, DDB_G0270030, pheSB, shmt1, mccB,
sahA, uroc1, trpS, asnS2, pheSA, DDB_G0282239, DDB_G0284915, pyd1, valS2, DDB_G0286763, malaS, valS1, DDB_G0275307, alaS, selD, dafE, agxt, ddo-2, asnS1, serS, DDB_G0269410, hgd, proS, acadsb, DDB_G0270032,
ddcB, adi1, DDB_G0269756, mileS, hibch, shmt2, glnA1, hpdl-1, oatA, mleuS, glnS, kynu, mmetS, gcvP, gatA, cysB, mmsdh, DDB_G0275669, DDB_G0287555, gluS, DDB_G0279015, bcaA, argS1, haao, mpheS,
DDB_G0267824, gadB, tdo, bkdA, gcvH3, DDB_G0267834
